phagolysosome
Homo sapiens, Gene Ontology annotations

A membrane-bounded intracellular vesicle formed by maturation of an early phagosome following the ingestion of particulate material by phagocytosis; during maturation, phagosomes acquire markers of late endosomes and lysosomes.

Identifier: GO:0032010
Parent terms: is a secondary lysosome; is a phagocytic vesicle
Child terms with annotated genes: phagolysosome membrane (2)
Aspect: cellular component
Evidence codes: IDA direct assay; ISS sequence or structural similarity; TAS traceable author statement

Genes annotated directly (5):
- NCF4 (neutrophil cytosolic factor 4): located in, TAS
- ADAM8 (ADAM metallopeptidase domain 8): located in, IDA PMID:17548643
- NCF2 (neutrophil cytosolic factor 2): located in, TAS
- PLA2G5 (phospholipase A2 group V): located in, ISS
- NCF1 (neutrophil cytosolic factor 1): located in, TAS

Further genes annotated to more specific terms (2):
MPEG1, LAMP1
